Disease: Hypogonadotropic Hypogonadism 25 with Anosmia
Species: Homo sapiens
Database: Rat Genome Database disease ontology annotations
Identifier: DOID:9001845
Synonyms: HH25
Parent terms: is a hypogonadotropic hypogonadism; is a Congenital Anosmia
Evidence codes: IAGP association of genotype and phenotype

Genes annotated directly (1):
- NDNF (neuron derived neurotrophic factor): IAGP from ClinVar; IAGP from OMIM; IAGP from ClinVar PMID:25741868
